Organism: Rattus norvegicus
Source: Rat Genome Database disease ontology annotations
Evidence codes: ISO sequence orthology

Genes annotated directly (1):
- Cox18 (cytochrome c oxidase assembly factor COX18): ISO from OMIM

Disease: mitochondrial complex IV deficiency nuclear type 25
An autosomal recessive mitochondrial disorder characterized by neonatal encephalopathy, hypertrophic cardiomyopathy, lactic acidosis, failure to thrive, and axonal polyneuropathy, caused by homozygous mutation in the COX18 gene on chromosome 4q13.
Identifier: DOID:9009423
Synonyms: MC4DN25
Parent terms: is a cytochrome-c oxidase deficiency disease
